Organism: Drosophila melanogaster
Source: FlyEnrichr library GO Biological Process 2018
Set type: genes annotated to a Gene Ontology biological process

Genes (22):
cocoon fne fus Hrb27C Hrb87F Hrb98DE IntS11 Ire1 loqs mdlc msi Parg Parp1 r2d2 Rb97D Rbp4 Rbp6 SLIRP2 snRNP-U1-70K sqd TBPH tra2

Gene set: regulation of RNA metabolic process (GO:0051252)
